regulation of myeloid progenitor cell differentiation (GO:1905453)
Homo sapiens, miEAA, GO Annotations indirect mature

microRNAs (15):
hsa-miR-1247-3p hsa-miR-155-5p hsa-miR-296-3p hsa-miR-339-5p hsa-miR-34a-5p hsa-miR-3657 hsa-miR-424-5p hsa-miR-4669 hsa-miR-5587-3p hsa-miR-569 hsa-miR-6090 hsa-miR-6749-3p hsa-miR-6845-3p hsa-miR-7113-3p hsa-miR-9-5p
